Organism: Homo sapiens
Source: Enrichr library Rare Diseases AutoRIF Gene Lists
Set type: genes associated with a disease
Resource: https://amp.pharm.mssm.edu/geneshot/

Genes (117):
- PCNA (proliferating cell nuclear antigen)
- ERG (ETS transcription factor ERG)
- SRC (SRC proto-oncogene, non-receptor tyrosine kinase)
- TCF3 (transcription factor 3)
- CEACAM5 (CEA cell adhesion molecule 5)
- FGFR1 (fibroblast growth factor receptor 1)
- FAS (Fas cell surface death receptor)
- MUC5AC (mucin 5AC, oligomeric mucus/gel-forming)
- GATA3 (GATA binding protein 3)
- MUC6 (mucin 6, oligomeric mucus/gel-forming (gene/pseudogene))
- ZNF444 (zinc finger protein 444)
- CDX2 (caudal type homeobox 2)
- HP (haptoglobin)
- CTNNB1 (catenin beta 1)
- EGFR (epidermal growth factor receptor)
- BRCA2 (BRCA2 DNA repair associated)
- PIP (prolactin induced protein)
- PLAG1 (PLAG1 zinc finger)
- ALK (ALK receptor tyrosine kinase)
- MUC1 (mucin 1, cell surface associated)
- REN (renin)
- EPCAM (epithelial cell adhesion molecule)
- ATF1 (activating transcription factor 1)
- VIM (vimentin)
- NES (nestin)
- BAX (BCL2 associated X, apoptosis regulator)
- MVD (mevalonate diphosphate decarboxylase)
- STAR (steroidogenic acute regulatory protein)
- EGF (epidermal growth factor)
- PDPN (podoplanin)
- WT1 (WT1 transcription factor)
- NFIB (nuclear factor I B)
- FGF2 (fibroblast growth factor 2)
- S100B (S100 calcium binding protein B)
- KRT8 (keratin 8)
- HRAS (HRas proto-oncogene, GTPase)
- ANO1 (anoctamin 1)
- CHGA (chromogranin A)
- IDE (insulin degrading enzyme)
- BCR (BCR activator of RhoGEF and GTPase)
- SMARCB1 (SWI/SNF related BAF chromatin remodeling complex subunit B1)
- ACTA2 (actin alpha 2, smooth muscle)
- POU5F1 (POU class 5 homeobox 1)
- GALE (UDP-galactose-4-epimerase)
- CAV1 (caveolin 1)
- CD44 (CD44 molecule (IN blood group))
- POLE (DNA polymerase epsilon, catalytic subunit)
- CKAP4 (cytoskeleton associated protein 4)
- COIL (coilin)
- EWSR1 (EWS RNA binding protein 1)
- TNF (tumor necrosis factor)
- PIK3CA (phosphatidylinositol-4,5-bisphosphate 3-kinase catalytic subunit alpha)
- SFN (stratifin)
- PGR (progesterone receptor)
- NTRK3 (neurotrophic receptor tyrosine kinase 3)
- SMARCA4 (SWI/SNF related BAF chromatin remodeling complex subunit ATPase 4)
- KRT7 (keratin 7)
- TP63 (tumor protein p63)
- NGFR (nerve growth factor receptor)
- KRT14 (keratin 14)
- APC (APC regulator of Wnt signaling pathway)
- ATM (ATM serine/threonine kinase)
- BRCA1 (BRCA1 DNA repair associated)
- ERBB2 (erb-b2 receptor tyrosine kinase 2)
- CD24 (CD24 molecule)
- NOS2 (nitric oxide synthase 2)
- MIB1 (MIB E3 ubiquitin protein ligase 1)
- NR4A3 (nuclear receptor subfamily 4 group A member 3)
- KRT18 (keratin 18)
- ETV6 (ETS variant transcription factor 6)
- TTPA (alpha tocopherol transfer protein)
- MUC2 (mucin 2, oligomeric mucus/gel-forming)
- FGFR2 (fibroblast growth factor receptor 2)
- LEP (leptin)
- KRAS (KRas proto-oncogene, GTPase)
- MYB (MYB proto-oncogene, transcription factor)
- GFAP (glial fibrillary acidic protein)
- MAML2 (mastermind like transcriptional coactivator 2)
- CDKN1A (cyclin dependent kinase inhibitor 1A)
- HIF1A (hypoxia inducible factor 1 subunit alpha)
- BRAF (B-Raf proto-oncogene, serine/threonine kinase)
- FUS (FUS DNA/RNA binding protein)
- MDM2 (MDM2 proto-oncogene)
- MGA (MAX dimerization protein MGA)
- TP53 (tumor protein p53)
- CD68 (CD68 molecule)
- NRAS (NRAS proto-oncogene, GTPase)
- TGFB1 (transforming growth factor beta 1)
- CD99 (CD99 molecule (Xg blood group))
- SRY (sex determining region Y)
- TF (transferrin)
- MYC (MYC proto-oncogene, bHLH transcription factor)
- FLI1 (Fli-1 proto-oncogene, ETS transcription factor)
- CIC (capicua transcriptional repressor)
- CDH1 (cadherin 1)
- NODAL (nodal growth differentiation factor)
- FHIT (fragile histidine triad diadenosine triphosphatase)
- SOX10 (SRY-box transcription factor 10)
- KRT5 (keratin 5)
- ACCS (1-aminocyclopropane-1-carboxylate synthase homolog (inactive))
- GAN (gigaxonin)
- KIT (KIT proto-oncogene, receptor tyrosine kinase)
- CYP19A1 (cytochrome P450 family 19 subfamily A member 1)
- MMP9 (matrix metallopeptidase 9)
- POR (cytochrome p450 oxidoreductase)
- CD34 (CD34 molecule)
- APOD (apolipoprotein D)
- CXCR4 (C-X-C motif chemokine receptor 4)
- PDGFRA (platelet derived growth factor receptor alpha)
- PLAUR (plasminogen activator, urokinase receptor)
- HMGA2 (high mobility group AT-hook 2)
- AFP (alpha fetoprotein)
- CA2 (carbonic anhydrase 2)
- PTGS2 (prostaglandin-endoperoxide synthase 2)
- TTF1 (transcription termination factor 1)
- MKI67 (marker of proliferation Ki-67)
- PTEN (phosphatase and tensin homolog)

Set: Myoepithelial carcinoma
